GO term: IMP dehydrogenase activity
Species: Nakaseomyces glabratus CBS 138
Database: Gene Ontology annotations
Description: Catalysis of the reaction: inosine 5'-phosphate + NAD+ + H2O = xanthosine 5'-phosphate + NADH + H+.
Identifier: GO:0003938
Parent terms: is a oxidoreductase activity, acting on the CH-OH group of donors, NAD or NADP as acceptor
Aspect: molecular function
Evidence codes: IEA electronic annotation

Genes annotated directly (1):
- CAGL0K10780g: enables, IEA
